Organism: Candidozyma auris
Source: Gene Ontology annotations
Aspect: biological process
Evidence codes: IEA electronic annotation

Genes annotated directly (1):
- B9J08_003242: acts upstream of or within, IEA

GO term: transcription initiation at mitochondrial promoter
A transcription initiation process that takes place at a promoter on the mitochondrial chromosome.
Identifier: GO:0006391
Synonyms: transcription initiation from mitochondrial promoter
Parent terms: is a mitochondrial RNA metabolic process; is a DNA-templated transcription initiation; part of mitochondrial transcription
